Organism: Homo sapiens
Source: ChEA3 tissue library, muscle
Content: genes co-expressed with the factor in samples of this tissue

Co-expressed genes (300):
PHF2, PRR12, CASKIN2, PRKACA, MEF2D, RANBP10, PACS2, EHBP1L1, MLLT6, TNK2, CBFA2T3, CCDC97, KMT2D, FBRSL1, BRD3, PROB1, MAMSTR, TMEM94, IQSEC1, CASZ1, SBK1, SPEG, DGKZ, PPP2R3B, ZNF592,
ZC3H4, NFIC, MAU2, WNK2, ZNF423, KDM2A, HSPA12B, DYSF, NCOR2, GIGYF1, PLEKHH3, THRA, SH2B1, DAB2IP, BLCAP, SRPK3, PCIF1, LSM14B, CLUH, CARNS1, JAG2, RGMA, SUN1, JSRP1, ASPSCR1,
DENND4B, TNNT3, MYO18A, CACNB1, KMT2B, SRCAP, JPH2, GRK2, SETD1B, SEMA6C, CUEDC1, SEC14L1, TTYH2, SYPL2, PRX, TMEM201, ROBO4, ULK1, DNMT3A, TAF4, SGCA, PNPLA7, MLXIP, FOXJ2, PIK3C2B,
SHANK3, USP2, MVB12B, ZNRF1, FBXW4, ATG2A, RERE, CCDC9B, AKT2, HSPB2-C11orf52, INTS11, BIN1, RXRA, ATXN7L2, TNNC2, MAST2, KSR1, SLC29A2, FAAH, TPPP, WASH2P, SMTNL2, EPS15L1, EEF1A2, PRPF40B,
CDK11B, CELSR2, RASD2, TESK1, MIB2, MADD, ZNF865, CREBBP, TPM2, STIM1, BRF1, DUSP7, TBC1D17, SETD1A, ENGASE, ARHGEF15, SCRIB, MYH14, SCN4A, MAP2K7, NPEPL1, RASA4, STYXL2, ASB16, CAMK2B,
OBSCN, ARHGEF10L, PDGFB, EEF2K, MED25, HRC, PACSIN3, CACNG1, REPIN1, TCEA3, ADCY1, NFATC1, CERS1, TRAPPC9, OSBPL7, SH2D3C, SP2, WASH6P, DMPK, CHCHD10, RPTOR, CARM1, ASB10, ZHX2, ZNF710,
ZNF517, SH2B2, SEMA4D, DIP2C, RNF10, NEURL1, UBQLN4, ATP2B2, DYRK1B, D2HGDH, CNKSR1, HIF1AN, KCNT1, BAG6, USP19, DCAF5, NFIX, ARVCF, NOL3, RCSD1, PTP4A3, INTS1, ESAM, COX6A2, CHAD,
PER1, RYR1, KREMEN1, FXYD1, MBD6, RP11-291L22.9, PKD1, EXD3, MED24, RASA4B, NFE2L1, FLII, IGDCC4, ACTN2, TBX1, ATP5F1D, CECR2, SRL, VPS4A, FOXO4, FHOD1, TLE2, ZER1, NOTCH4, TRAK1,
GPRC5B, ACHE, STAC3, TMEM8B, FO538757.1, PIP4K2B, GTPBP6, NOXA1, MYL11, TRIM54, FBXO10, FAM53B, RGL2, WASH3P, TEAD4, LDB3, GYS1, TFEB, UCP2, KLHL30, LRRC14B, AC255361.1, TOB2, CAND2, SOX13,
SCARF1, MAPT, COBL, HEXD, CD34, NEURL1B, KANK3, WDTC1, PLEKHM2, REXO1, NATD1, TRIM7, SMTNL1, POLL, CORO6, ZNF358, TADA2B, ZNF853, LBX1, HTATSF1, PPP1R1A, LGI4, SLC2A4RG, CAMK2A, ANO8,
EEFSEC, KAT8, PEX5, CTDNEP1, HSF1, FRS3, PELP1, USF2, SOX18, ALPK3, PILRB, RPAP1, ATP2A1, ZC3H3, HCFC1, RMND5B, DNAJB2, CBX7, C10orf71, DMTN, SYMPK, ZNF784, DVL1, STK11, GAMT,
GPIHBP1, SLC24A3, RSAD1, PLPP7, UCKL1, SLC17A7, TAB1, MN1, N4BP3, P2RX6, FYCO1, ARHGEF7, ZBTB18, SOX7, PSEN2, PRRT4, DMAP1, HSF4, BRD4, IGHMBP2, PPP6R2, AMER1, POLRMT, WIPF3, PABPC4

Transcription factor: AHDC1 (AT-hook DNA binding motif containing 1)
